microRNA set: ALPK3
Species: Homo sapiens
Database: miEAA, NPInter mature

microRNAs (7):
hsa-miR-190a-5p hsa-miR-190b-5p hsa-miR-323b-3p hsa-miR-4266 hsa-miR-511-5p hsa-miR-628-3p hsa-miR-659-3p
